otolith organ
Danio rerio, FishEnrichr library Phenotype GeneRIF Predicted zscore

Set type: genes predicted for the term from their co-expression with genes already linked to it

Genes (88):
ahi1, akap12b, alcamb, aldh1a2, arf1, aspm, bms1, cdc14aa, cdk2, cdkl1, cdx4, cemip2, cep72, cers2b, cetn4, cfap53, ctcf, dkk1b, dld, dlx3b, dmrt1, dnaaf4, drc4, dvl2, efnb2b,
ehd1b, ephb4b, esco2, fbl, fgfr1a, fn1a, foxj1a, frem1b, fzd7a, gar1, gata5, gata6, greb1, gsc, gsdf, gspt1l, has2, her1, her8a, hes3, hoxb1a, hspb1, ift56, igf2bp1, ism1,
kif17, lama1, lamb1a, lft1, lft2, meox1, msgn1, myf5, ncln, nkx2.7, nog1, nucleolin, nusap1, oc90, odad3, pes1, piwil1, racgap1, rbmx, ror2, ruvbl2, sae1, sall4, slc2a10, smarca4a,
smo, snai1a, sox32, ssrp1a, sycp1, tmem67, ttk, ttll3, vangl2, wnt3a, wnt5b, yap1, ybx1
